# Piriform-amygdalar area

Organism: Mus musculus
Source: Enrichr library Allen Brain Atlas
Set type: genes expressed above or below the brain average in a brain structure
Resource: http://www.brain-map.org/

Up-regulated or higher (301):
Rdh12, Spryd4, Trip13, Cimap1d, Ccdc137, Neurl1a, Fndc7, Il24, Wbp2nl, Rrad, Vma22, Nol11, Yju2, Agtr1a, Ush1c, Dmbt1, Rtn4rl1, Xrcc6, Gtf2f2, Cntd1, Apob, C11ORF85, Phtf2, Elk3, Adgra2,
Garin5a, Mmp3, Cdhr5, Vil1, Ndufaf3, Matn1, Slitrk5, S100a5, Saa1, Prkcz, Rhbdd1, Upb1, Fem1a, Ccdc148, Dmwd, Cd2bp2, Stc2, Trim28, Rnf130, Smoc1, Gins3, Cldn19, Mageb16, Crtap, Zdhhc6,
Zfp92, Lipt2, S1pr4, Esrp1, Plscr4, Ankrd49, Tfpt, Shpk, Glce, Grb7, Commd10, Crtc2, Ptrh2, Kctd18, Tmem39b, Slc25a35, Fstl3, Mpzl2, Gipc1, Adamts18, Rcc1l, Aldh18a1, Ccdc54, Slco2b1, Pak3,
Dhx34, APOBEC3B, Xdh, Tmem40, Haus8, Ift52, Syt17, Plcz1, COMMD3-BMI1, Atg10, Bcorl1, Bid, Plin2, ZNF395, Morn3, C6ORF141, Slc2a10, Rbm6, Ccl4, Fbxo45, Cenpn, Sf3a1, Rab23, Plxnd1, Smpdl3b,
Adamts12, Spaca1, Cyp8b1, Oprk1, Cnot1, Nkain2, Otulinl, Eml6, Tmlhe, Trmt2a, Pkia, Chchd6, Aire, Xrn1, Klk7, Kcnv2, Chek1, Rfx3, Fasl, Gnat3, Lrrc42, Nucb2, Ppm1j, Tek, Tas1r2,
Sox18, Ribc2, Poll, Lgals3, Pax9, Aasdh, Kif23, Apln, Parp14, Trmt5, Fbxo46, E2f4, Ubiad1, Pcsk9, Ypel1, Sele, Junb, Glb1l2, Melk, St14, E2f2, Lim2, Wdr18, Nlrp5, Six1,
Erich1, Stn1, Ppp1r7, Serp2, Ccdc39, Hlcs, Il1rapl1, Qtrt1, Erf, Ptx3, Cdh4, Sec16a, Traf1, Cdrt4, Cfap68, Nt5dc2, Timm17b, Csf3r, Snx12, Grhl1, Ilkap, Kdm6a, Foxj3, Med30, Cenpt,
Scgb3a2, Ralgps2, Rreb1, Lhfpl1, Eif3b, C3ORF18, Mmp12, Terf1, Rprm, Tssk2, Vangl2, Ccny, Padi4, Lsm12, Ggt1, Epha6, Tgfb3, Zbtb48, Shmt1, Lpcat3, Tas2r142-ps5, Pif1, Axl, Il21r, Antxr2,
Prph2, Duoxa1, Ckap2, Kif18a, Crispld1, Fance, Ror1, Tceal5, Slc16a14, Ffar2, Znrf2, Marveld3, Eif2ak3, Dus1l, Lrat, Efna1, Cav1, Pcgf5, Slc26a2, Myo5b, Rnf121, Klk12, HIST1H2BI, Pcdhb1, Ppox,
Filip1, Klf5, Ccnb1, Fbxo16, Alkbh2, Cyp1a2, Npbwr1, Polr2k, Plscr3, Tas2r139, Tff3, Lypd1, Pkp1, Tyrobp, C17ORF50, Ppp2ca, Rufy4, Ift122, Kng1, Thoc3, Marcksl1, Coch, Negr1, Hsd17b13, Slc35a4,
Epha3, Zcchc3, Prr3, Crisp2, Ucma, C9ORF85, Lpl, Cd274, Ccne1, Sbsn, Cnot9, C11ORF49, Cnga2, Eif2b2, Rps6kb1, Emp3, C1ORF100, Arhgef12, Gcc2, Abca8b, Podnl1, Btn1a1, Rab27a, Mmrn1, Usp10,
Abcg8, Xkr8, Cdh16, Sec22a, Palmd, Fyco1, Cbr1, Nfu1, Tpp1, Runx3, KIAA0020, Fastkd5, Meig1, N4bp2l1, Itgb8, Dna2, Ltk, Tgm5, Cep55, Nup43, Nrtn, Pwp1, Abhd14b, Tafa2, Patz1,
Acvr2a

Down-regulated or lower (300):
Plaat1, Acbd3, Cldn5, Prom1, Pym1, Setbp1, Tmem81, Golgb1, Six6, Ctns, Scnm1, Fndc5, Slc25a42, Shd, Enpp2, C1ORF50, Cryab, Foxj1, Uts2, Cpne3, ZNF449, Otx1, TAS2R13, Eya4, Nsun3,
Elovl5, Olfm4, Plscr5, Clec10a, Fnta, Slit2, Tpo, Tmem169, Scn4b, Sod1, Stk33, Ntn4, Tagln3, Dtwd2, Iqsec3, OR7C2, Ddr1, Gp2, Gtse1, Ifnk, Atp1b3, Samd10, Aatk, Or1j1, Il1b,
Col11a2, Dnajc11, Il6st, Sec61b, Mrps15, Plp1, Lynx1, Tns1, Lpar6, Copa, Mbnl1, Sc5d, Septin4, Fbxw5, Hcn3, Ppp1r14a, Eif2s2, Zmym5, Aldh3a1, Mobp, Ugt8a, Uqcr10, Il1rn, Slc27a4, Alpi,
Psat1, Nenf, Immp2l, Gatm, Tmem87b, Hjurp, Mid2, Tmtc4, Fads6, Icam1, Nfasc, Grm6, Tmt1a, Mog, Cp, Fnbp1, Fcrl5, Arhgef10l, C9ORF171, Llgl1, Vamp2, Bbc3, Tprkb, Pacs2, Hspa8,
C1ql4, Jup, Slc25a39, Nod1, Kctd8, Aspa, Nktr, Ctps1, Anln, Lipa, Sod3, Lpar1, Npc1, Bcl6b, Nbeal2, Dnajc5b, Abca7, Ghitm, Rnf112, Pde6b, Plcb4, Gramd2b, Itgax, Snapc4, Tjp3,
Hpf1, Clic4, Anxa5, Ccl1, Chat, Ttyh2, Trim50, Kcnh8, Omp, Cdh5, Csrp1, Or4k5, Tulp3, Acadm, Adcy4, Dmap1, Thy1, Plekhh1, Scrn2, Tmx3, Gys2, Rbms1, Cyb5d1, Cldn11, Pmp22,
Nr5a1, Sacm1l, Ppm1n, Opalin, Tuba1a, Klk6, Lcn9, Or51e1, Ache, Stard5, Tmbim4, Gpank1, Pkp3, Cryba2, Hadhb, Kiss1r, Idh1, Gp9, Clvs1, Ube2j1, Nmral1, Mag, Magohb, Cenpo, Rp1,
Scn1a, Zpbp, Rnf8, Lpin1, Lingo4, Osbpl5, Hspa13, Ddrgk1, Uba3, Kif5a, Tstd2, ZNF804B, Icmt, Cfh, Fkbp4, Vezf1, Txnip, Srebf1, Ccdc120, Hspg2, Slc38a2, Ttll10, Ankrd24, Suclg1, C15ORF26,
Capn2, Vat1, Mbp, Nudcd1, Pex13, Ctnna1, Pfdn5, Pcbd1, Pnn, Samd3, Sorbs3, Mark4, C16ORF13, Bend3, Dok7, C9orf72, Ptgds, Cdr2l, Or10j5, Fbxo3, Phlpp1, Hsp90b1, Ppp2r3a, Kcnj10, Zfp385a,
Cpeb2, Csf1, Arfgef2, Gyg1, Npdc1, Cyp27a1, Zfp689, Cmc1, Cdr2, Mrgprd, Rnf13, Chrne, Pstpip2, Klhl1, Mcub, Rnf128, Mrgpre, Pigt, Cmpk2, Selenop, Esam, Hjv, 6430548M08Rik, Prdx1, Eno2,
Tnrc6a, Xkr9, Acss2, Slc28a3, Gpr37l1, Ttc7, Pdcl2, Cox7b, Pramel13, Ankrd44, Phactr4, Or52b4, Cntn2, Ndrg1, Tchp, Tpst2, Chchd3, Cavin4, Catsper3, Daam1, Kif13a, Chchd10, Or52l1, C20ORF196, Emb,
Ccdc146, Mlph, C2cd4a, Deptor, She, Clcn5, Phospho1, Snupn, Noxa1, Sirt2, Dscc1, Map2k6, Clec14a, Igsf5, Tspan2, ZNF726, C9ORF69, Vsig2, Ttll9, Spesp1, Cacna2d2, Zcrb1, Ca2, Adamtsl3, Acad9
